mannosidase activity
Danio rerio, Gene Ontology annotations

Catalysis of the hydrolysis of mannosyl compounds, substances containing a group derived from a cyclic form of mannose or a mannose derivative.

Identifier: GO:0015923
Parent terms: is a hydrolase activity, hydrolyzing O-glycosyl compounds
Child terms with annotated genes: alpha-mannosidase activity (15)
Aspect: molecular function
Evidence codes: IEA electronic annotation

Genes annotated directly (2):
- man2a2 (mannosidase, alpha, class 2A, member 2): enables, IEA
- man2a1 (mannosidase, alpha, class 2A, member 1): enables, IEA

Further genes annotated to more specific terms (13):
man1b1b, man1b1a, edem2, si:ch211-282j22.3, edem3, manea, edem1, man2b2, man1a2, man2c1, man2b1, man1a1, maneal
